microRNA set: CXorf21
Species: Homo sapiens
Database: miEAA, miRTarBase mature

microRNAs (27):
- hsa-miR-6778-3p
- hsa-miR-130a-3p
- hsa-miR-504-3p
- hsa-miR-335-3p
- hsa-miR-1305
- hsa-miR-744-3p
- hsa-miR-454-3p
- hsa-miR-301a-3p
- hsa-miR-150-5p
- hsa-miR-6814-5p
- hsa-miR-301b-3p
- hsa-miR-5089-5p
- hsa-miR-6501-5p
- hsa-miR-3140-3p
- hsa-miR-106a-3p
- hsa-miR-4430
- hsa-miR-4423-5p
- hsa-miR-3666
- hsa-miR-4670-5p
- hsa-miR-4295
- hsa-miR-130b-3p
- hsa-miR-6790-3p
- hsa-miR-6885-3p
- hsa-miR-122-5p
- hsa-miR-3652
- hsa-miR-619-5p
- hsa-miR-3135b
